Relations of Homo sapiens SAR1A in curated interaction databases, through Pathway Commons

SAR1A interacts with ACACA (BioGRID) [PMID 35844135]; ACBD5 (BioGRID) [PMID 35844135]; ACVR1B (BioGRID) [PMID 35844135]; ADGRE2 (IntAct/BioGRID) [PMID 32296183]; AFF2 (BioGRID) [PMID 35844135]; AGR2 (BioGRID) [PMID 30575818]; AIG1 (IntAct/BioGRID) [PMID 32296183]; AKAP1 (BioGRID) [PMID 34079125]; ALG8 (IntAct/BioGRID) [PMID 32296183]; ANO3 (BioGRID) [PMID 35844135]; ANO6 (BioGRID) [PMID 35844135]; APBB1 (BioGRID) [PMID 35844135]; APBB2 (BioGRID) [PMID 35844135]; APP (BioGRID) [PMID 21832049]; AQP1 (IntAct/BioGRID) [PMID 32296183]; AQP10 (IntAct/BioGRID) [PMID 32296183]; AQP3 (IntAct/BioGRID) [PMID 32296183]; ARF1 (BioGRID) [PMID 26344197]; ASGR1 (IntAct/BioGRID) [PMID 32296183]; ATF6 (IntAct/DIP) [PMID 19822759]; ATP2A1 (BioGRID) [PMID 34079125]; ATP6V0A2 (BioGRID) [PMID 35844135]; ATXN1 (IntAct/BioGRID/HPRD) [PMID 16713569, 32814053]; AXL (IntAct/BioGRID) [PMID 35384245]; BCAP31 (BioGRID) [PMID 35844135].
SAR1A interacts with BCL2L2 (IntAct/BioGRID) [PMID 32296183]; BCL2L2-PABPN1 (IntAct/BioGRID) [PMID 32296183]; BET1 (IntAct/BioGRID) [PMID 29568061, 35844135]; BIN1 (BioGRID) [PMID 35271311]; BIRC3 (BioGRID) [PMID 30948266]; BTBD3 (BioGRID) [PMID 35844135]; BTF3 (BioGRID) [PMID 33644029]; C14orf180 (IntAct/BioGRID) [PMID 32296183]; C3orf52 (IntAct/BioGRID) [PMID 32296183]; CAV1 (BioGRID) [PMID 35844135]; CD44 (BioGRID) [PMID 35844135]; CD53 (IntAct/BioGRID) [PMID 32296183]; CD81 (IntAct/BioGRID) [PMID 32296183]; CDC42 (BioGRID) [PMID 31871319]; CES1 (IntAct/BioGRID) [PMID 32296183]; CFTR (IntAct/BioGRID) [PMID 26618866, 36012204]; CISD2 (BioGRID) [PMID 35844135]; CLCC1 (BioGRID) [PMID 35844135]; CLDN19 (IntAct/BioGRID) [PMID 32296183]; CLDND2 (IntAct/BioGRID) [PMID 32296183]; CLEC16A (BioGRID) [PMID 35844135]; CLEC4D (BioGRID) [PMID 34709727]; CLEC7A (IntAct/BioGRID) [PMID 32296183]; CMTM5 (IntAct/BioGRID) [PMID 32296183]; COL4A3 (BioGRID) [PMID 35844135].
SAR1A interacts with COL4A5 (IntAct/BioGRID) [PMID 32296183]; COPG2 (BioGRID) [PMID 35271311]; CTSA (BioGRID) [PMID 32296183]; CUL7 (BioGRID) [PMID 24711643]; CUX1 (BioGRID) [PMID 35844135]; CXCL16 (BioGRID) [PMID 32296183]; DCTN1 (BIND) [PMID 15580264]; DDX17 (BioGRID) [PMID 35844135]; DDX3X (BioGRID) [PMID 35844135]; DERL1 (BioGRID) [PMID 34079125]; DHCR7 (BioGRID) [PMID 35844135]; DHX9 (BioGRID) [PMID 35844135]; DLD (IntAct/BioGRID) [PMID 29128334]; DNM1L (BioGRID) [PMID 35844135]; DTNA (BioGRID) [PMID 26186194]; EBAG9 (BioGRID) [PMID 35844135]; EEF1AKMT3 (BioGRID) [PMID 23349634]; EEF2 (BioGRID) [PMID 35844135]; EIF1B (IntAct) [PMID 17353931]; ELAVL1 (BioGRID) [PMID 19322201]; EMD (BioGRID) [PMID 35844135]; EMP3 (IntAct/BioGRID) [PMID 32296183]; ENG (IntAct/BioGRID) [PMID 31540324]; EPB41 (IntAct) [PMID 17353931]; ERG28 (IntAct/BioGRID) [PMID 32296183].
SAR1A interacts with ERGIC1 (BioGRID) [PMID 34079125]; FAM3C (IntAct/BioGRID) [PMID 32296183]; FGFR3 (IntAct/BioGRID) [PMID 35384245]; FLT1 (IntAct/BioGRID) [PMID 35384245]; FLT4 (IntAct/BioGRID) [PMID 35384245]; FN1 (IntAct/BioGRID) [PMID 19738201]; FRRS1 (BioGRID) [PMID 35844135]; GIMAP1 (IntAct) [PMID 32296183]; GJB2 (IntAct/BioGRID) [PMID 32296183]; GOLGA3 (BioGRID) [PMID 35844135]; GOLGA5 (BioGRID) [PMID 35844135]; GOLGB1 (BioGRID) [PMID 35844135]; GOLT1B (IntAct/BioGRID) [PMID 32296183]; GORASP2 (BioGRID) [PMID 35844135]; GOSR1 (BioGRID) [PMID 35844135]; GRM2 (IntAct/BioGRID) [PMID 32296183]; GYPA (IntAct/BioGRID) [PMID 32296183]; H4C1 (BioGRID) [PMID 35844135]; H4C11 (BioGRID) [PMID 35844135]; H4C12 (BioGRID) [PMID 35844135]; H4C13 (BioGRID) [PMID 35844135]; H4C14 (BioGRID) [PMID 35844135]; H4C15 (BioGRID) [PMID 35844135]; H4C16 (BioGRID) [PMID 35844135]; H4C2 (BioGRID) [PMID 35844135].
SAR1A interacts with H4C3 (BioGRID) [PMID 35844135]; H4C4 (BioGRID) [PMID 35844135]; H4C5 (BioGRID) [PMID 35844135]; H4C6 (BioGRID) [PMID 35844135]; H4C8 (BioGRID) [PMID 35844135]; H4C9 (BioGRID) [PMID 35844135]; HLA-B (IntAct) [PMID 17353931]; HMBS (BioGRID) [PMID 26344197]; HMOX2 (IntAct/BioGRID) [PMID 32296183]; HNRNPH1 (BioGRID) [PMID 26760575]; HRAS (IntAct) [PMID 34591642]; HSCB (IntAct/BioGRID) [PMID 28380382]; HSD3B7 (BioGRID) [PMID 34079125]; IFITM1 (BioGRID) [PMID 34709727]; IFITM3 (BioGRID) [PMID 34709727]; IKBKE (IntAct) [PMID 17353931]; INPP5B (BioGRID) [PMID 35844135]; ITGB1 (BioGRID) [PMID 35844135]; JAGN1 (IntAct/BioGRID) [PMID 32296183]; JUN (IntAct) [PMID 25609649]; KIDINS220 (BioGRID) [PMID 35844135]; KRAS (IntAct/BioGRID) [PMID 30194290]; KRT17 (BioGRID) [PMID 35844135]; KRT9 (BioGRID) [PMID 35844135]; LAT (IntAct/BioGRID) [PMID 32296183].
SAR1A interacts with LBR (BioGRID) [PMID 35844135]; LEMD3 (BioGRID) [PMID 35844135]; LGR4 (BioGRID) [PMID 35844135]; LHFPL5 (IntAct/BioGRID) [PMID 32296183]; LRIG3 (BioGRID) [PMID 35844135]; LRRK2 (BioGRID) [PMID 35844135]; LSM12 (BioGRID) [PMID 35844135]; LYSMD4 (BioGRID) [PMID 35844135]; MAP2K4 (BioGRID) [PMID 36736316]; MARCHF5 (IntAct/BioGRID) [PMID 32296183]; MAVS (BioGRID) [PMID 35844135]; MCC (IntAct) [PMID 17353931]; MCCC1 (BioGRID) [PMID 35844135]; MCM7 (BioGRID) [PMID 35844135]; MIP (IntAct/BioGRID) [PMID 32296183]; MOSPD3 (IntAct/BioGRID) [PMID 32296183]; MOV10 (BioGRID) [PMID 22658674]; MTDH (BioGRID) [PMID 35844135]; MTHFD1 (BioGRID) [PMID 26344197]; NAT8 (IntAct/BioGRID) [PMID 32296183]; NCBP2AS2 (BioGRID) [PMID 35844135]; NDRG3 (BioGRID) [PMID 35844135]; NR3C1 (BioGRID) [PMID 31182584]; NRAS (IntAct/BioGRID) [PMID 30194290, 34591642]; NRM (IntAct/BioGRID) [PMID 32296183].
SAR1A interacts with NUP155 (BioGRID) [PMID 35844135]; NUP160 (BioGRID) [PMID 35844135]; NXF1 (BioGRID) [PMID 22658674]; OPTN (BioGRID) [PMID 31723608]; ORMDL1 (IntAct/BioGRID) [PMID 32296183]; OSBPL9 (BioGRID) [PMID 35844135]; OTULINL (BioGRID) [PMID 31056421]; PC (BioGRID) [PMID 35844135]; PCCA (BioGRID) [PMID 35844135]; PCDHB2 (BioGRID) [PMID 35844135]; PDXDC1 (BioGRID) [PMID 35844135]; PEBP1 (BioGRID) [PMID 35844135]; PKM (BioGRID) [PMID 35844135]; PLEKHA4 (BioGRID) [PMID 31091453]; PLLP (IntAct/BioGRID) [PMID 32296183]; PLN (IntAct/BioGRID) [PMID 32296183]; PLP2 (IntAct/BioGRID) [PMID 32296183]; PLPP4 (IntAct) [PMID 32296183]; PODXL2 (BioGRID) [PMID 35844135]; PRKDC (BioGRID) [PMID 35844135]; PRRC1 (BioGRID) [PMID 35844135]; PSEN1 (IntAct/BioGRID) [PMID 25959826]; PTBP1 (BioGRID) [PMID 26344197]; RAB9A (IntAct/BioGRID) [PMID 29568061]; RBM39 (BioGRID) [PMID 28302793].
SAR1A interacts with RELA (BioGRID) [PMID 35844135]; RHOT2 (IntAct/BioGRID) [PMID 32296183]; RMDN2 (IntAct/BioGRID) [PMID 32296183]; RNF185 (BioGRID) [PMID 32614325]; RPL17 (BioGRID) [PMID 35844135]; RPL18A (BioGRID) [PMID 35844135]; RPL28 (BioGRID) [PMID 35844135]; RPL3 (BioGRID) [PMID 35844135]; RPL35 (BioGRID) [PMID 35844135]; RPL4 (BioGRID) [PMID 35844135]; RPL8 (BioGRID) [PMID 35844135]; RPL9 (BioGRID) [PMID 35844135]; RPL9P7 (BioGRID) [PMID 35844135]; RPL9P8 (BioGRID) [PMID 35844135]; RPS3 (BioGRID) [PMID 35844135]; RPS6 (BioGRID) [PMID 35844135]; RYBP (IntAct) [PMID 34316702]; RYR2 (BioGRID) [PMID 35844135]; SAR1B (IntAct/BioGRID) [PMID 28514442, 33961781]; SCAMP1 (BioGRID) [PMID 35844135]; SCFD1 (BioGRID) [PMID 35844135]; SCYL1 (BioGRID) [PMID 35844135]; SEC13 (BioGRID) [PMID 35271311, 35844135]; SEC16A (BioGRID) [PMID 35844135]; SEC22A (IntAct/BioGRID) [PMID 32296183].
SAR1A interacts with SEC22B (BioGRID) [PMID 35844135]; SEC23A (BioGRID) [PMID 35844135]; SEC23B (BioGRID) [PMID 30596474, 35844135]; SEC23IP (BioGRID) [PMID 35844135]; SEC24A (BioGRID) [PMID 35844135]; SEC24B (BioGRID) [PMID 35844135]; SEC24C (BioGRID) [PMID 35844135]; SEC24D (BioGRID) [PMID 35844135]; SEC31A (BioGRID) [PMID 26344197, 35844135]; SEC61B (BioGRID) [PMID 34079125]; SENP3 (BioGRID) [PMID 35844135]; SERP1 (IntAct/BioGRID) [PMID 32296183]; SFMBT1 (BioGRID) [PMID 35844135]; SLC30A5 (BioGRID) [PMID 35844135]; SLC30A6 (BioGRID) [PMID 35844135]; SLC30A8 (IntAct) [PMID 32296183]; SLC35A1 (IntAct/BioGRID) [PMID 32296183]; SLC38A7 (IntAct) [PMID 32296183]; SLC5A5 (BioGRID) [PMID 31672844]; SMIM1 (IntAct/BioGRID) [PMID 32296183]; SNAP47 (IntAct/BioGRID) [PMID 32296183]; SRPRA (BioGRID) [PMID 35844135]; ST7 (BioGRID) [PMID 29395067]; STEAP3 (BioGRID) [PMID 35844135]; STIM1 (BioGRID) [PMID 35844135].
SAR1A interacts with STIM2 (BioGRID) [PMID 35844135]; STOM (BioGRID) [PMID 35844135]; STON1 (BioGRID) [PMID 35844135]; STRIP1 (BioGRID) [PMID 35844135]; STX5 (BioGRID) [PMID 35844135]; STX7 (IntAct/BioGRID) [PMID 32296183]; STX8 (IntAct/BioGRID) [PMID 32296183]; SYTL4 (BioGRID) [PMID 35844135]; TCTN3 (IntAct/BioGRID) [PMID 26638075]; TEK (IntAct/BioGRID) [PMID 35384245]; TENT5C (BioGRID) [PMID 32963011]; TFG (BioGRID) [PMID 35844135]; TGOLN2 (IntAct/BioGRID) [PMID 29568061]; TMEM107 (IntAct/BioGRID) [PMID 32296183]; TMEM109 (IntAct/BioGRID) [PMID 32296183]; TMEM187 (IntAct/BioGRID) [PMID 32296183]; TMEM218 (IntAct/BioGRID) [PMID 32296183]; TMEM243 (IntAct/BioGRID) [PMID 32296183]; TMEM254 (IntAct/BioGRID) [PMID 32296183]; TMEM263 (BioGRID) [PMID 35844135]; TMEM267 (IntAct/BioGRID) [PMID 32296183]; TMEM42 (IntAct/BioGRID) [PMID 32296183]; TMEM60 (IntAct) [PMID 32296183]; TMEM97 (IntAct/BioGRID) [PMID 32296183]; TMF1 (BioGRID) [PMID 35844135].
SAR1A interacts with TMPO (BioGRID) [PMID 35844135]; TMT1A (BioGRID) [PMID 33961781]; TPD52 (BioGRID) [PMID 22939629]; TRAF3 (IntAct/BioGRID) [PMID 21988832]; TRAF6 (IntAct) [PMID 17353931]; TRAM1L1 (IntAct/BioGRID) [PMID 32296183]; TRIM37 (BioGRID) [PMID 32916597]; TRIM67 (BioGRID) [PMID 36215168]; TRIP11 (BioGRID) [PMID 35844135]; TTPA (IntAct/BioGRID) [PMID 32296183]; UBIAD1 (IntAct/BioGRID) [PMID 32296183]; UNC50 (IntAct/BioGRID) [PMID 32296183]; UNK (BioGRID) [PMID 25737280]; UPK1B (IntAct/BioGRID) [PMID 32296183]; USO1 (BioGRID) [PMID 35844135]; VAMP3 (IntAct/BioGRID) [PMID 32296183]; VAMP4 (IntAct/BioGRID) [PMID 32296183]; VAMP5 (IntAct/BioGRID) [PMID 32296183]; VHL (IntAct) [PMID 17353931]; VIRMA (BioGRID) [PMID 29507755]; VKORC1 (IntAct) [PMID 32296183]; VPS13A (BioGRID) [PMID 35844135]; WDR4 (BioGRID) [PMID 26344197]; YIPF5 (BioGRID) [PMID 35271311]; ZC3HAV1 (BioGRID) [PMID 35844135].
SAR1A interacts with ZFYVE27 (BioGRID) [PMID 35844135]; ZMAT1 (BioGRID) [PMID 35844135]; ZRANB1 (BioGRID) [PMID 35944360].
SAR1A is in a complex with SAR1B (IntAct) [PMID 14681455, 27413010, 30065114, 35101600, 36594468]; SEC13 (IntAct) [PMID 14681455, 27413010, 30065114, 35101600, 36594468]; SEC24A (IntAct) [PMID 14681455, 27413010, 30065114, 35101600, 36594468]; SEC24B (IntAct) [PMID 14681455, 27413010, 30065114, 35101600, 36594468]; SEC24C (IntAct) [PMID 14681455, 27413010, 30065114, 35101600, 36594468]; SEC24D (IntAct) [PMID 14681455, 27413010, 30065114, 35101600, 36594468]; SEC31A (IntAct) [PMID 14681455, 27413010, 30065114, 35101600, 36594468]; SEC31B (IntAct) [PMID 14681455, 27413010, 30065114, 35101600, 36594468].